Organism: Homo sapiens
Source: Harmonizome dataset GO Biological Process Annotations
Set type: biological process
Association: gene-biological process associations from curated gene annotations
Measurement: association by literature curation

Genes (1):
GSTO1

Gene list: positive regulation of skeletal muscle contraction by regulation of release of sequestered calcium ion
Any process that activates, maintains or increases the frequency, rate or extent of skeletal muscle contraction via the regulation of the release of sequestered calcium ion by sarcoplasmic reticulum into cytosol. The sarcoplasmic reticulum is the endoplasmic reticulum of striated muscle, specialised for the sequestration of calcium ions that are released upon receipt of a signal relayed by the T tubules from the neuromuscular junction. (Gene Ontology, GO_0014810)
Link: http://amigo.geneontology.org/amigo/term/GO:0014810
